Organism: Homo sapiens
Source: miEAA, miRTarBase mature

microRNAs (5):
- hsa-miR-218-5p
- hsa-let-7c-5p
- hsa-miR-181a-5p
- hsa-miR-128-3p
- hsa-miR-132-3p

microRNA set: FKBP10
